PMC4627343-oncotarget-06-17753-s005.xlsx-Sheet1-Pulled-down Upregulated Genes Common In 2 2 Melanoma Cell Lines
Homo sapiens, Enrichr library Rummagene signatures

Study: PMC4627343
Set type: gene sets mined from supplementary tables of open-access papers
Resource: https://rummagene.com/

Labelled down (920):
TMEM87A, TOP3B, LTB4R, EXOC4, DDX12P, MIB2, CRCP, CDK5RAP3, POMT2, CLK2, DENND4B, DECR2, UCKL1, ZFC3H1, GABBR1, ETV3, MSH5, GGA3, ABCC10, ANKRD17, MIGA1, CDK2, ATXN2L, RALGAPA1, KCTD13,
THBS3, SCMH1, KIFC2, CENATAC, WDR90, ATG4B, SVIL, ECHDC2, UBE2C, SLC4A5, RAB12, CSAD, NXNL1, CLDN15, RNF4, PLEKHH3, TRAK1, PHKA2, SLC12A9, GTF3C3, IL18BP, ARID2, LIME1, ALG10, ST3GAL6,
NPEPL1, SON, DYNC2H1, WDR35, TRABD, RABGGTB, SPEN, RBM33, TRMT1, NRBP2, SARS2, NPAS2, EEF1A1, TMEM145, IDH3G, ZNF692, ASPSCR1, ALG8, SPATA20, TPCN2, RAB11FIP3, CDK20, LAMB2, SULT1A3, CENPT,
SEMA4C, ITPRID2, TYK2, ASXL2, MRPS21, TM2D1, SLC25A34, CHKB, LRCH3, ARFGAP1, BRD9, DCAF8, IFT122, RNF213, GCN1, CAMK2G, DYNC1LI2, EVC, S100PBP, LTO1, ARHGEF1, PLXNA3, PATE2, PTPRM, SF3B1,
MAN1B1, PHF11, PAN2, CNTNAP1, MST1L, DDX11, PTDSS2, SPRY4, PPFIA4, MLLT6, CYTH1, RHBDL2, STAT1, DENR, ARHGAP11A, INTS11, NME3, ZCCHC8, UPK3BL1, PLEKHG4, LMOD3, PIF1, DMAP1, NOP2, CLCN2,
SOCS4, CHFR, GAD1, PPFIBP1, CHTF18, ANO4, REC8, TRIM66, DCAF6, BSDC1, ZNF7, JMJD7-PLA2G4B, ZNF266, MAPK8IP3, CYB561D1, WHR1, HEATR5A, KRABD3, NEMP1, TBC1D8, CERS5, IGF2BP2, RBBP4, MRPS25, SRSF6,
SF1, CUL2, OGT, HEATR3, TGDS, TMEM69, SIRAL2, FAM13B, SLC25A16, CAPN15, GPHRA, SYAP1, PGGHG, SH3GLB2, TENT4A, TUBG2, MYH3, TONSL, TMEM132A, IFRD1, STARD13, SNRNP70, DPP7, SKIC2, PTBP2,
ZFYVE16, WDR91, WDR26, GNB3, RPL32, UBR4, RBPMS, WDR73, FRMD8P1, EID2B, CAD, PLCG1, ATXN1L, ZNF512B, FCGR3B, DDX31, ADPGK, CES2, HOXB5, NAGLU, NGDN, ADNP, TRIM46, PGAP1, PRICKLE2,
GBA2, HACD4, LILRB5, WDR27, SPACA6, PNPLA7, DFFB, COX19, TIA1, PCDHB10, PLCXD1, PTGR2, FANCL, NSMF, PLXNB1, ITPR3, SPN, GALNT3, SLC9A8, DCAF11, LILRA2, ANKFY1, AKAP17BP, BTN2A3P, DCLRE1C,
FHIP2B, FANCG, AP4B1, DHRS11, SULT1A2, ZMIZ2, TNFRSF25, AKR1D1, CUL9, TFIP11, CYTH2, PPP1R16A, ZNF786, ASB1, LRCH4, TCF25, CTSB, TMEM181, GON4L, PCNT, PNPT1, MON2, BLOC1S6, GGA1, RAD51,
TRAF5, FCSK, RBM12B, EVI5, COL16A1, RBBP6, LTBP3, TSC2, TAF6L, GGT7, USP32, NPAS1, RBCK1, SHCBP1, PKD1, L3MBTL2, SLC2A14, SMN2, SMN1, RFX7, RAB40C, CLCN7, LILRA3, PSMA7, DGKQ,
LRRC14, CRAMP1, RPL9, HELZ2, MBTD1, TRA2A, AP1G2, NT5DC3, LRP8, RXRB, NR2C1, HAGHL, POFUT2, RNF126, ADAMTS1, PON2, LILRA4, SLC25A29, GPR75-ASB3, PLEKHH1, CEP85, LSS, CLASP2, CENPE, CCDC24,
TENT2, CABIN1, QRICH1, SNAPC4, CDK5RAP2, FZD4, MCL1, SMG5, MAFF, CAPRIN2, ZBTB40, NPDC1, STRADA, COL4A5, MCOLN3, MAGT1, MST1, DIP2C, GALT, MAMDC4, FBXL6, RHOT2, ACAD11, HEMK1, STRIP2,
ACADVL, CKS2, POLQ, MKNK1, MRI1, CEP250, PPP1R12C, BRD8, CMKLR2, LUZP1, GDPD1, SS18L1, GAK, PDCD4, ATP6V0A1, MED22, CUEDC1, CCDC136, BANP, RNF216, CCNT2, NUP85, LGALS3, DNAJC30, RERE,
WRAP73, RPLP0P6, FOS, TDRD1, TNRC6B, MYO3B, TRIM13, MOV10, TRMT13, KYAT1, NUDT14, METTL21A, EIF2AK4, MRPL57, LTBP4, ZNF880, UBAP2, NFX1, AKAP17A, SREBF1, WASH2P, CPSF1, RBM5, FBXO38, ZDHHC8,
TNFSF15, PILRB, ARGLU1, PIDD1, PASK, ZBTB5, DDB1, PPP2R2B, PAQR6, HPS4, CRYZL1, CSDE1, ZMYND8, ITGAE, TCAF1, AMOTL2, SRSF10, ZNF280C, P2RX6, SNX5, SPAG9, SETDB1, ADAM17, FBXO44, LDLR,
CBX7, KCNK6, TRPM4, SLC7A6, BTBD3, CPAP, MCOLN2, MNT, LYST, DRC4, PNCK, NXF1, PLEC, LMF2, TMEM86B, GLA, TNFSF14, ANKRD10, ATP2B4, LUC7L, ASAP1, MDC1, ABCC2, ZNF557, ERBB3,
RRBP1, MAFG, MKRN3, SLTM, UBR5, FOXJ3, LZTR1, CXXC1, ENO2, LRSAM1, SHANK3, PCMTD2, SOWAHC, RPLP0, BIRC3, MC1R, MFGE8, TMEM17, TULP4, DENND2B, MPDZ, DEF8, PRRC2C, BEX3, SUGP2,
AKAP13, MAPK12, LILRB1, UBXN4, TCERG1, MZF1, STX16, TMEM41B, SPINT3, TUB, FBXO31, ZNF558, CREB1, PKD2, D2HGDH, SEC24B, PAN3, PARP6, CARD10, TNPO2, ENO3, LIN52, DTWD2, CAPN5, SLC23A2,
CASC3, PGAP3, COLGALT2, MAT2A, SNTB2, PNN, PRP4K, LILRA6, RAPGEFL1, MFSD11, LILRA1, CD46, NOL8, QSOX2, APBB3, DNMT1, AKAP11, ZNF878, E4F1, NEK8, RASSF6, SYVN1, BMP8A, GOLGA3, GABPB2,
ZNF652, PLXNA4, PDE7A, SYNM, GORAB, RHBDD3, ANKRD11, NSUN5P2, LAMA5, PLA2G4B, ALB, SUN1, WDR74, SPG7, DDX55, FAM156B, PCSK7, BMP8B, MBOAT1, BRSK1, SNAPC1, PLA2G2D, KNTC1, ROBO3, MBD6,
SFI1, LUC7L3, RAB26, TRIM52, MTCH1, PPM1B, MIGA2, MTA1, ZMYM3, PTAR1, EYA3, FBXW9, RHBDF1, ZBED5, SLC5A8, SRGAP2, USP34, SLC71A2, ANKRD23, SLC75A1, USPL1, POMT1, STAT2, ZMAT3, NSUN5,
SPSB3, HECTD2, TNRC6A, PRELID3A, HNRNPDL, CLK1, DHX30, INPP5E, TMEM39B, FAN1, NFKBIZ, ZNF274, LAMA1, SHROOM4, TMEM44, ANKZF1, MLLT10, RPL10A, NAA16, POLG2, ELMO3, SRSF2, PAPLN, TNFRSF14, CCNL1,
PGS1, SRRT, HERPUD1, RPRD1B, KDM5B, FNDC3A, RBM6, KIF7, CCNO, ACAD10, USP49, ZC3H12C, AGAP3, PLXNA1, DMWD, SLC26A6, POLR2J, PPP4R1, ALG10B, ZHX3, FYN, POLG, SLC2A3, CSNK1G2, CCDC93,
SRRM2, RFC4, HEXD, WASH4P, USP6, YY1AP1, SAT1, STRA6, AARS2, CLCN6, ZBTB34, HSCB, ZFP36L2, ZBTB25, RPL13, ADM, CSPP1, ATF4, UQCR10, ABCC5, COG3, WDFY2, PRRT1, PDP2, SLC33A2,
ZXDC, BTN2A2, AASDH, SLC4A7, COL7A1, TSC1, CEP192, ZNF526, NKTR, PARP10, EIF3A, TP53BP1, POLM, CSNK1D, PIEZO1, DNAJC27, FGFR3, AGRN, KAT2A, PCED1A, PRRC2B, RTEL1, ASB3, TAF4, DDX17,
WASH3P, ALG6, ATP5F1EP2, CBS, PCDHB9, EIF5, VANGL2, NEURL2, TAGLN, IPO9, WSB1, ATXN1, CEP95, RNMT, GJC1, LILRB2, HSPBAP1, PRRG4, ILF3, CSE1L, TTC38, ASAP2, WASHC1, YOD1, PTCD2,
PAXIP1, ALDOB, PKMYT1, EIF4A2, DGCR8, SULT1A1, SH3PXD2A, EEF1A1P5, RBM3, PCYOX1, FRMD8, TUBGCP6, ZFYVE26, MCM3AP, SELENOO, STMN3, TRIM41, RPS29, RAB17, SLC9A5, RAPGEF6, RAB24, KLHL17, ZRANB2, HSPA12A,
FNIP1, WASH6P, UBN2, MBD1, OGA, RAD9A, WDR37, CPNE8, WDR6, PI4KA, OSBPL7, LETMD1, IL18, PLIN5, ULK1, CLIP4, CREBZF, SEMA3E, ANXA11, FNBP4, P3H1, MICAL1, STX1A, HCN3, PIP4K2B,
CEP152, ARHGAP33, DIDO1, TCIRG1, PIGX, ZZEF1, LEMD3, LPAR2, SLC4A3, CASP2, HIC2, CTNNB1, BTAF1, TUG1, POLR2J2, SGSM2, GALK2, VPS16, EID3, MBOAT2, N4BP2, ZNF483, SLC6A8, SELENOW, TARBP1,
DUSP28, ABL2, CDK10, ZNF598, TNC, SLC25A36, PIGM, ZNF561, PHLDB1, PRKAB2, EFEMP2, BRPF3, ZBTB20, KIF22, CCDC14, SIK3, XTBD1, JARID2, GPN2, CRYGS, ACSS2, KLHL28, TAF1C, TMEM156, CHRNA5,
TDP1, QTRT1, WDR19, P2RX7, FASTK, PPM1K, TJAP1, VAMP1, CBX6, CEP72, DDX39A, FAM156A, SLC25A37, DDX51, PRR22, EXOC7, NISCH, SLC27A3, FRS3, PXYLP1, TRPT1, FASTKD4, ICA1, SLC27A1, PPP2R3A,
RAB3IP, DDX11L8, SSTR2, MAN2C1, BLZF1, PITPNM1, GNRH1, SULT1A4, CHST12, FAM193B, FASTKD3, ARHGAP24, FANCD2, CRYBA2, DST, HSF4, METTL3, ZBTB49, HGS, CMTR1, STK36, KMT2E, DMXL2, FCGR3A, HMBOX1,
HNRNPU, MUTYH, CAPS2, PDSS1, CELSR2, DHX9, ZNF562, AMT, GOLGB1, ICA1L, PRSS53, TMEM175, PCGF2, ACCS, STK25, GSTK1, EML3, DTX2, METTL17, ENTPD6, SEPTIN5, ZNF518A, STK11IP, ATP2A2, BTN2A1,
ARAP3, LEP, INO80D, NF1, IFFO1, PIGQ, SCRIB, CCDC125, PRPF3, ANKRD44, DUSP4, BCS1L, ZNF839, EFHC1, CCN1, HNRNPA2B1, FRMD4A, DAGLB, NAT9, NPHP3, CATSPER2, KCNH6, TRPC4AP, CHKA, BIN3,
BRD2, CGGBP1, GPHRB, CTNS, PARP14, SLC67A1, MTMR11, TANC1, SPTBN1, SNX1, LRIG2, EZH2, ERGIC1, SGSH, TAF2, RAI1, NELFCD, USP36, NLGN2, TNK2, TROAP, DOP1B, NAPB, UNKL, ATG10,
PHAX, TRIM38, ZBTB48, YJU2B, NPHP4, EXO5, POLR2J3, TRAF4, MTMR10, HM13, E2F4, PARVB, ADARB1, BEST1, ATP5F1E, VPS13B, GTF2A2, PNISR, MYLIP, USP42
